Disease: congenital myasthenic syndrome 2A
Species: Rattus norvegicus
Database: Rat Genome Database disease ontology annotations
Description: A congenital myasthenic syndrome characterized by autosomal dominant inheritance of postsynaptic neuromuscular junction defects, early-onset progressive muscle weakness, and prolonged opening and activity of the acetylcholine receptor channel that has material basis in heterozygous mutation in the CHRNB1 gene on chromosome 17p13.
Identifier: DOID:0110681
Synonyms: CMS2A; CMS IIA; congenital myasthenic syndrome 2A slow-channel
Parent terms: is a autosomal dominant disease; is a congenital myasthenic syndrome
Evidence codes: ISO sequence orthology

Genes annotated directly (2):
- Chrna1 (cholinergic receptor nicotinic alpha 1 subunit): ISO from ClinVar PMID:14719537
- Chrnb1 (cholinergic receptor nicotinic beta 1 subunit): ISO from OMIM; ISO from ClinVar PMID:10562302
